microRNA set: CAUCGCC
Species: Homo sapiens
Database: miEAA, miRBase Seed family mature

microRNAs (1):
hsa-miR-6785-3p
